Organism: Mus musculus
Source: Alliance of Genome Resources disease annotations
Evidence codes: IEA electronic annotation

Associated genes (1):
- Tubgcp6 (tubulin, gamma complex component 6): implicated via orthology, IEA based on TUBGCP6 (Hsa)

Disease: microcephaly and chorioretinopathy 1
A syndrome that is characterized by delayed psychomotor development and visual impairment, often accompanied by short stature and has material basis in homozygous or compound heterozygous mutation in the TUBGCP6 gene.
Identifier: DOID:0080105
Synonyms: MCCRP1; MICROCEPHALY AND CHORIORETINOPATHY, AUTOSOMAL RECESSIVE, 1; microcephaly and chorioretinopathy with or without mental retardation; Microcephaly and Chorioretinopathy with or without Mental Retardation, Autosomal Recessive; microcephaly with chorioretinopathy, autosomal recessive; TUBGCP6-RELATED CONDITION
Parent terms: is a autosomal recessive disease; is a Microcephaly and Chorioretinopathy
